Organism: Bos taurus
Source: Gene Ontology annotations
Aspect: biological process
Evidence codes: IEA electronic annotation; ISS sequence or structural similarity

Genes annotated directly (4):
- HSPA1A (heat shock protein family A (Hsp70) member 1A): involved in, ISS
- PAK1 (p21 (RAC1) activated kinase 1): involved in, ISS
- CKAP5 (cytoskeleton associated protein 5): involved in, IEA
- GIT1 (GIT ArfGAP 1): involved in, IEA

GO term: positive regulation of microtubule nucleation
Any process that increases the rate, frequency or extent of microtubule nucleation. Microtubule nucleation is the 'de novo' formation of a microtubule, in which tubulin heterodimers form metastable oligomeric aggregates, some of which go on to support formation of a complete microtubule. Microtubule nucleation usually occurs from a specific site within a cell.
Identifier: GO:0090063
Parent terms: is a regulation of microtubule nucleation; is a positive regulation of microtubule polymerization
Regulates: positively regulates microtubule nucleation
